Organism: Homo sapiens
Source: Harmonizome dataset GeneRIF Biological Term Annotations
Set type: biological term
Association: gene-biological term associations from literature-supported statements describing functions of genes
Measurement: association by literature curation

Genes (96):
WT1, LMNA, BCL3, MTOR, RB1, SMAD3, AKT1, BRAF, ITPKC, ASIC1, RET, MYCN, VEGFA, MET, POMC, GATA1, HNF4A, TP53, CEBPA, SLC6A4, KRAS, TOP1, HAND1, CASP3, HSP90AA1,
CSPG4, SNCA, SREBF1, LMNB1, PTGS2, TERT, LRP6, UVRAG, NFYA, JAK2, LMNB2, GNPTAB, PRG2, PTPRC, STAM, VMP1, TLR2, CBY1, COL18A1, ACHE, CD68, UHRF1, IKZF1, EZH2, BRCA2,
TRD, CCL4L2, STAT5A, HGS, BRCA1, IRX5, IL12A, MYC, BIRC5, HBB, SMAD2, ASIC2, TBX19, CTBP1, CXCL8, PDIA3, PEG3, SP1, MAPT, BDNF, SIGLEC1, CCL3L1, IL21, CD274, CCR7,
PTEN, TRA, TRB, EP300, NOTCH1, MRC1, ETV1, ESR1, MIR193B, TNFSF10, EGFR, STAT3, CTNNB1, ATM, TRG, FLT1, CCL21, CXCL12, NOS3, ETS2, CCL19

Gene list: combinatorial
